# meiotic metaphase I homologous chromosome alignment

Organism: Rattus norvegicus
Source: Gene Ontology annotations
Aspect: biological process
Evidence codes: ISO sequence orthology

A cell cycle process whereby homlogous chromosomes are positioned in a specific order and orientation at the metaphase plate (spindle equator) by the spindle machinery and centromere/kinetochore arrangement during meiosis I chromosome segregation. This alignment ensures that each daughter cell will receive the correct number of chromosomes during cell division.

Genes annotated directly (1):
- Mlh1 (mutL homolog 1): acts upstream of or within, ISO

Further genes annotated to more specific terms (2):
Zwint, Brca2

Identifier: GO:0043060
Synonyms: meiotic metaphase I chromosome alignment
Parent terms: is a meiotic metaphase chromosome alignment; part of homologous chromosome segregation
Child terms with annotated genes: homologous chromosome orientation in meiotic metaphase I (2)
